Gene list: KDM2B 26808549 Chip-Seq REH Human
Species: Homo sapiens
Database: Enrichr library ChEA 2022
Study: PMID:26808549
Set type: target genes near binding peaks of a transcription factor in ChIP experiments
Resource: https://maayanlab.cloud/chea3/

Genes (1389):
SST, CRISP1, RASL11B, SP140, TAF8, CACNG5, FCHSD2, TRAM1L1, TCF21, GREM1, HELLS, FSCB, VAV1, TFB1M, EHBP1L1, NMBR, HSPA13, MFAP3L, ST3GAL1, PRKD1, TLE1, ADAM32, C1GALT1, MYO3B, IL15RA,
TWIST1, MAP4K3, CLIC5, RPS6KA4, CPA4, BEND6, SUCLA2, EFHD1, OTOS, ADAMTS1, SRPRB, RORB, ZBTB2, PPP2R2C, BNIP1, LNPEP, GAS2L3, GALNT10, ESR2, ADCY8, STIM2, VPS53, GRXCR1, PPP1R9A, ENPP4,
ZPBP, RALBP1, SOD3, COL1A1, RTN3, GLRX2, CNKSR3, BIRC6, WDR72, EPPK1, GJD4, BDH1, TUB, TANK, GLMN, ITIH5, COPG2, RCAN2, CITED2, ARRB1, RBM17, PLCH2, LRRFIP1, SLC35F4, NEGR1,
BCL2, PRKD3, DDR1, JAK3, GRIP1, ABCD3, LRRK2, SRD5A3, ZC3H13, CD70, MRPS10, LMBRD1, CAMTA1, LRP6, FGF12, BET1, CARNS1, MAP3K1, ARHGEF16, NOC3L, RXRA, LPXN, CTBP2, TRERF1, ADAMTS17,
HPS1, TACC3, AUTS2, SUPT3H, SYT1, ENOX1, PGAP1, ARHGAP5, NOVA1, ITM2C, YPEL5, USP31, TMED3, STEAP4, FYRD1, FXR2, BAIAP2L2, APBA2, TSHZ3, CREB3L2, MEX3B, NFKBIZ, WIPF1, LYG2, DERA,
MAPDA, TNFRSF11A, KHDRBS2, CNOT2, TAPT1, SCEL, SACS, ARSJ, SAFB, PCDHA4, ASGR2, GRB14, CCDC121, LTBP1, EIF3H, KCNK9, BCAS3, KYNU, DTWD2, TMEM100, ADAM28, SQLE, JARID2, LIX1, FBXL3,
BICD1, GRIK1, RHOJ, ZFHX4, GIPC3, HORMAD2, SHPK, ASB7, LTA4H, TMEM87B, PPP3R1, MUC6, CLDN17, B4GALNT1, CDKN2D, ITGB2, IRS2, IER5, LRCH1, FANCE, PARD3B, BCL11B, C1D, CAPN13, DMRTA1,
POC1B, PDE8B, CGNL1, KLF5, CCDC88C, LHFPL5, LAMA2, CARTPT, METTL1, FAM181B, GRAP2, BMPR1A, GPR150, GPM6A, SCYL3, DUSP1, MTPN, SEC61A2, SALL1, ADCY9, MS4A7, PRCP, CHSY3, GZMA, HTR7,
NRBP2, STAC, CDC50B, MAF, FBXO31, CTAG2, ARHGEF17, GATA3, PRSS37, NOTCH1, NTF3, GCNT1, KCNIP1, MMP16, SLC22A12, S100B, HECA, GPX8, CAPN11, PCLO, MPP4, MPZL1, SLC5A7, RAD51, SLC16A12,
CAMSAP1, DLG4, PEPD, ERGIC1, DPP9, PCDH15, CHSY1, HS3ST2, KDM2A, CCDC42, PHYHIPL, SYT7, AMHR2, LSM6, LGR5, TPCN2, TMEM232, LCOR, CLDN8, PRDM16, TLE4, CSMD3, NFIC, SMO, EDEM1,
FEZF1, MYH9, STAG3, SLC7A8, HSPB3, LRP11, KRTAP5-1, PCDHA2, CCDC90B, ACTR1B, EBF1, IL31RA, PITPNM3, SHISA9, KCTD7, BTRC, COL4A2, COL17A1, CRYBA1, LBR, COL5A2, NIPAL4, DGKI, CDH7, GPBP1,
KCNMB2, GPR68, EDEM3, PPM1G, RHBDL2, VIPR2, SLK, RAB3C, MYO3A, NDFIP2, DHX34, PIK3C3, LZTFL1, SPRY2, ST6GAL2, AP1M1, COL11A1, CD7, ZXDC, ZMAT4, TMEM11, CCNY, BACH1, RPRM, VTI1A,
ESM1, ATP10A, FRMD6, TCF7L2, RPL30, CLVS2, GSC, CPA6, HHIPL1, NEUROG2, ETV5, STXBP6, TSC22D2, KCNC2, NKX6-1, ARHGEF7, NDRG1, CYP1B1, FABP12, LHPP, ANTXR2, NPEPL1, ULK2, IGHMBP2, CXCL16,
PDE10A, TMEM121, NLRC4, C1QTNF1, IL36R, DSG2, PPP1R16B, RGMB, ST18, TK1, BCKDHA, SEC14L1, FIBIN, CEP192, ACTA1, ACAP2, SLC40A1, TICAM1, EIF3B, CMTM6, ABR, SOX30, SNTG1, NCAPD3, UBD,
GPR45, EDNRB, GPA33, ELAC2, SDCBP, DCN, STRN, BRF2, BANK1, NRG1, NPBWR1, CDC25C, CAPZA2, TMCC1, TAX1BP3, CD2AP, A1CF, RPL7, STX6, AGPAT5, SIM1, VPS39, STIL, CEBPD, RBM38,
CRTAC1, LAMC2, KHDRBS3, IL1R1, PAX8, USP11, ADRB1, PTCD2, CCDC70, BPGM, MDFI, BNIP2, MAST2, FOXD1, CD109, CHRNB3, FSD1L, TH, NHLRC2, TAF3, DLK1, UBXN2B, CYP39A1, PDE5A, NKX2-1,
ODF4, ALK, SNCAIP, CREBBP, CYTH4, PTPRU, KCNQ5, TBC1D16, ANAPC1, FOXI1, RSPO2, GTF3C4, SLC30A8, NIT2, HS3ST3A1, ANKRD44, PPP3CA, ABCC1, ARHGEF10L, SLC39A12, ATP1A1, GPR52, CHRNA7, PCK1, MMP15,
TBC1D4, PAX9, CNRIP1, STX8, CDC26, TTR, RPUSD4, TGFA, CORO6, GCM2, GNG2, LMO7, FZD1, CORO7, OTUD4, PDGFA, KRTAP11-1, KCNMB1, PACS1, NDUFA10, CDH4, DHX35, TRIM40, SKI, TRAF3,
LRP5, TMEM210, EFR3A, SCARB2, REV1, OAT, ACVR2A, HSPA12A, HUS1, AUH, FUT9, LRRK1, FOXO1, PLXNC1, TFAM, BHLHE40, GALNT4, GALNT14, GADD45G, TKT, RERGL, COMMD9, XRN1, P2RX6, AP2A2,
SLC22A8, NEDD9, SRGAP1, JAM3, PCSK9, MRGPRG, CHST14, TSPYL5, ZPLD1, LMF1, PRKCQ, TUBGCP4, SETMAR, DGKZ, B3GNT2, CENPV, DCBLD2, PENK, SH2D1A, RP1, OGFRL1, PCDHA3, SECISBP2, BTBD9, MPDZ,
PRRC1, SORCS1, FEZ2, APOBEC4, VWC2L, FAM107B, GRIFIN, G2E3, ANKRD9, TSKU, SIRAL1, B3GAT2, ARID4A, FAM163B, ACRV1, KCNV1, PTEN, TRMT11, CD6, PRIM2, CCDC112, STAMBPL1, UTP20, CPSF6, USPL1,
SIN3B, NFIB, GDF6, SEMA4C, MAD1L1, LAMC1, MEP1B, PNMA2, ARK2C, COL3A1, KLHL23, FABP5, PIWIL1, TET2, HS3ST5, PCCB, SNX4, HMGB1, DAGLA, UBAP2, MFN1, ACOXL, PRUNE2, TTC39C, TTC9,
FBXW4, USP29, RALGPS1, TAGAP, PIK3C2G, ATL2, RAP1GDS1, KCNJ3, TRPV1, SHISA6, BBOX1, TSPAN5, ANGPT1, KATNAL1, RNPC3, CCDC54, ADD1, KRTAP5-2, VIT, GULP1, GRIA4, DPYS, HNMT, RYR3, AGBL3,
STK32A, PATZ1, SLC12A9, BCL2L14, NUP160, FOSL2, MTMR7, PPP3CC, WNT2, GNA14, IQCJ, ADCY10, PCSK6, SMAP1, CALHM1, CDC5L, TPRA1, FABP1, ITGB5, GK2, NT5C1B, RBM5, ZFC3H1, CMPK2, SLC25A13,
INSIG1, KIT, TAF5, ANKRD33B, POU3F2, OSBPL5, SNN, MYH8, CDH13, DSCC1, UNC5D, PFKFB3, DTNB, TERF1, RFK, DSEL, AGA, SLIT1, CNTN4, KCNS3, NOSTRIN, SH3PXD2A, OBSCN, TBC1D20, BNC2,
ZMIZ2, B3GALNT1, SYCP2, POLL, SPP2, COL19A1, ATP11A, ATAD2B, MPND, PLA2G1B, GPR149, FAM120B, DLC1, CAPN1, UNC5C, ZRANB1, NR2F1, NUP88, CHRNA1, CADM2, PAPPA2, CYP11B2, RNLS, BBX, ENO4,
PRKDC, TIAM1, C4B, TMEM45A, ANKRD24, PLSCR1, DNMT3B, SLC9A7, HK2, DCUN1D3, MYOT, CYYR1, CDC42EP3, KCNJ2, NF1, ESCO1, SLFNL1, CHRM4, ADAMTS2, TMTC2, CSMD1, GABBR1, ZMAT3, TTK, PREX2,
ATP13A3, IL38, FANCM, COL1A2, TMEM218, ARID1B, SPEN, SACM1L, PROKR2, TMEM126B, FBLN2, TLX1, TMEM44, TRPV3, TNFSF12-TNFSF13, SERPINB5, EPHB3, SLA, H6PD, PCDH9, SLFN5, LRRC32, CARD11, MS4A5, MAP4K4,
OPALIN, SCNN1A, AKR1D1, AMZ1, SLC6A15, MLLT3, PCDH7, LIPT2, DUSP6, TPP2, BBS1, RNF217, MYOCD, UCHL3, SCFD2, CDH8, EXOC4, LY6H, KIRREL3, TTLL2, PRICKLE1, ABTB1, DNASE1L1, TRIM36, EMILIN3,
CAMK4, PAK1, TBX2, KCNN2, ELOVL5, PDGFRL, VWC2, CRLF2, MFSD2A, KIF26A, INTS4, HECTD2, SLC25A21, LMO3, DENND5B, EEF2K, PPFIA2, CLIP4, CD180, DHRS2, ZWINT, PSD4, UGGT1, SLC17A1, CFTR,
ENPEP, SORCS3, CPN2, ADAM19, COLEC12, PPP1CB, ARRDC4, CACNA1I, NCK2, SLC35F1, MTUS2, PGR, LBX1, RDH10, NDST4, ZMYND8, PFAS, IFIT1, BRPF3, PDGFRA, TLL2, DHRS4, CACNA1E, CUTA, CALB1,
CCDC59, ADCK1, OPLAH, C1QTNF7, ALPK1, ZFAT, PRPSAP2, IL12B, ECHDC3, SCFD1, BEND5, TMEM209, PEX3, EHD3, TGIF1, GNA11, MS4A1, TGFBR1, SNRPA1, COL5A1, ZC3H3, COL8A1, MANEA, SPATS2L, AKAP10,
SOX5, TOX, CHD7, NSMAF, NACAD, JAZF1, GAK, BAMBI, CLINT1, GET4, ABCD2, ERLIN1, LRRIQ1, FAM20C, CYP11B1, HEATR5B, LEMD2, SLCO2A1, FMNL3, INSL3, AOAH, RAB10, CEP70, VPS37C, FAM114A2,
SLC4A1, PAG1, RSPH4A, COG7, CCDC122, ALDH3A2, PIK3R1, GRM7, MCM3, OTUB1, TGFBR2, TNPO1, LMO1, ATP2B1, ARRDC3, GOLGA7B, IFT38, CCDC85C, LDLRAD3, SGIP1, IER5L, TRAM2, MKLN1, ZDHHC24, TTC27,
FAM135A, LRRN1, LCLAT1, HOXA13, GBE1, ZCRB1, ENTHD1, ABCG1, CPEB2, TOPBP1, DDX11, POM121L12, TIMCC, SERTAD1, PKN2, LIN7C, EPHB6, LMO4, MED27, TXNRD1, TSPAN12, FOXG1, AMOTL2, SPATA16, TBC1D8,
SH2D3C, MS4A10, RAB20, NMNAT3, DUSP26, RAD23B, DHX40, CCR9, COXFA4, XCL1, STC1, LMCD1, KLC1, SDK1, MBL2, XPOT, IRF4, IMPG1, AQR, HTR2A, MITD1, TLL1, PHF3, SSPN, KRTAP20-2,
ITGB6, ANO2, EMILIN2, MARK2, CBLN4, DNMBP, ZIC1, KCNMA1, KRTAP13-1, TMEM63B, GAS7, EYA4, BAZ1A, GSTP1, RRAGC, LRRC4C, BCL2L11, DOK5, JAG1, CD47, HAUS3, ASL, SLC7A1, RBX1, OSTF1,
TRIM24, SPAG7, CABYR, CBX2, KIF26B, GLUL, RBMS3, SLC67A2, ZDHHC21, MEP1A, SCNN1G, NCAM2, DPY30, HRH4, EFHC1, PDHA2, SHANK2, MANBAL, TRHR, ARHGAP19, CBX7, ITGA2B, SLC29A4, PIGL, LRRC10B,
ANGPT4, RNF7, NPM2, GCNT7, CCR4, LRGUK, DNAJC24, ALDH1A3, SLC25A37, ZKSCAN2, SLC67A1, CCR5, PADI2, ARL15, IMPACT, STX3, TMPRSS12, RBMS2, MYH13, R3HDM2, ARHGAP21, PON1, RBM26, TNR, LPCAT1,
TXLNB, ERCC4, POLR3E, RPGRIP1, SULF1, SEL1L3, EDN1, MACC1, LRRC40, TRIM75, ELOVL6, BUB3, TRIM27, IL5RA, SOX15, TMEM182, ELMO1, MAN2A1, GGH, MKI67, ALOX5AP, MAPK4, PDGFD, DCLRE1A, FPR3,
RANBP9, RAB28, WDR25, HS3ST3B1, IER3IP1, GNA12, TACR3, SMARCB1, PLCG2, QPCT, PNP, DMBT1, NAALADL1, NFKB2, CACNA1C, FLRT1, HS6ST1, TMEM179, HDAC4, MLF1, RRS1, CEACAM1, STT3B, HEY2, CDH18,
SGPP2, MYCN, CKAP2L, CES1, POU4F1, ESYT3, PSAPL1, CAMK2D, PIGB, SAMD9L, ASS1, STK3, PLCB1, TRAF2, ZFP14, CEBPZ, SLAIN1, SLC7A7, CRIM1, PRDM2, OPCML, NPAS3, SMAD1, AGBL4, SP8,
ACTG1, KLF12, PHEX, SHOX2, SLC39A10, ANK2, UNC79, TMEM168, TMEM51, GAL, HIC1, NRXN3, ATXN10, SOCS1, DLG2, PIPOX, TAPBP, APP, XKR4, DAB1, MYBL1, BAK1, ABCA5, COCH, IDH1,
FRG1, COL18A1, TOP1MT, PLCE1, BIN1, UCP2, SOS1, MYL12B, BRMS1L, TMEM72, GDAP1, SF1, NOX3, CHRM2, RTN4RL1, TG, SLC15A5, GPAM, ONECUT1, GPR35, RASGRP3, GCLC, OSBPL10, SENP2, PGK2,
CARD14, CTCFL, FLRT2, DEFA3, STK17B, GFRA2, ADAMTSL1, PTH2R, RAPGEF4, SOCS2, TMEM74, ADK, GSTO1, HERC4, NDEL1, MTX2, SCRIB, AKAP12, RAB2A, SLC16A7, SGCD, PRPF8, SLC25A12, GPHB5, CHCHD3,
MSRA, TNFRSF21, VEGFC, GRM4, CYP7A1, FIGN, CDK14, KRTAP6-1, PIK3IP1, ERAP1, CDK15, BAG2, DAD1, PDE7A, NR5A1, RNASE11, BRSK2, JAK1, APEH, ITGA8, COMMD6, INF2, SRL, UCK2, ALG10B,
KCNC4, SPRY1, KLHL30, KATNA1, SLC2A13, UNC5CL, TMPO, ANKFY1, ABI3BP, DERL1, ABRA, TBC1D30, PCSK5, SFMBT2, NDUFS4, TNPO3, HES1, GSDMC, INCENP, DNLZ, CABLES1, NECAB1, ESR1, NME1, JPH1,
ST6GALNAC5, KIFC1, ACO1, NOLC1, TSHZ2, CNTF, DYNC1H1, SVOP, GSTM4, FRY, LIPF, ATP10D, DENND1A, WDR11, DTNBP1, OMA1, CDC14A, TSN, NRP1, TNXB, CXXC4, PRR18, TTC39A, NCOR1, FOXR2,
GRB10, UPB1, PITX2, OPRM1, CLDN20, PLEKHM3, TPMT, GBF1, TNS3, DDX51, MEMO1, KCNQ3, PRPH2, LFNG, ST3GAL5, FYN, TAF1B, TBC1D2B, EPHB4, ANKRD13B, SORBS1, LOXHD1, NCOA1, EFHB, BEGAIN,
LARP4, PCGF5, FAM43A, ANKRD10, NTN1, RNF125, NRXN2, DAPP1, PODXL, SERPINF1, AREG, CPNE8, KIF21A, AKAP6, NUP210, SLITRK3, KLHL1, NT5C2, MUSTN1, WLS, EMP1, PCDH20, PPP2R3C, NEUROD4, CCS,
ZFPM2, ASAP1, JAKMIP2, B3GALT2, NPDC1, IBTK, CHST12, LEFTY2, VPS13A, ACTBL2, HMOX2, TMEM196, PLA2G4A, SRD5A2, PRKCB, RUNX2, RIMS1, MAGI1, ABCA13, STAU2, TMPRSS6, RNF144A, PEG3, RIPK2, KRT2,
TDRD1, PGPEP1L, EFNA5, RB1CC1, CTTN, KCNB2, BANP, SLC36A4, CDKL4, TAS1R2, RIOK2, VAV2, TXNDC2, AKT3, ITGB1, MYOZ2, FBXL15, RPS6KA2, SLC38A11, RPTOR, RAB11FIP1, THOC1, COPS8, ADAM29, MLLT10,
RASSF3, KIF1B, GEMIN6, PLXNA4, SF3B1, PNLIPRP2, SULT1B1, SEC24C, SLC35B4, MYH4, ASB1, TMEM184B, CREB5, MPRIP, TMEM229A, SEMA3E, CDKN1A, LSG1, SOX4, SNX29, TSLIG3A, TPK1, MBIP, SLC22A9, GNAQ,
COX10, IL16, CBX4, NDST3, KIF13A, KLF4, NOBOX, MAP3K11, ATXN1, LRFN2, COL9A1, SPATA13, RBMS1, CLEC5A, WNT7A, PANK2, ASAH1, RUNX1T1, RGL1, BMPR1B, EXT1, SPDEF, MTHFD1L, PLK2, DEFA5,
PRKG1, UTRN, PYROXD2, SRF, ADRA2A, PLEKHB2, MTM1, MED30, SLC7A11, RHOBTB3, DNTT, PTN, ACTRT2, CALCR, CSRNP3, EPHA4, FILIP1L, RAPGEF1, FAM110B, HDDC2, APIP, FNDC1, ANKRD1, TWSG1, POU3F1,
ENGASE, SERPINB8, SIAH3, FBXL17, ZAP70, GAL3ST1, TACC1, SYTL3, APBA3, SCGB3A2, SLC35F3, VEGFA, SLC12A8, CNTLN
